# ZNF610 (zinc finger protein 610)

Organism: Homo sapiens
Source: ChEA3 tissue library, innate immunity
Content: genes co-expressed with the factor in samples of this tissue

Co-expressed genes (300):
DGCR5, USP54, SYN3, RANBP17, AP000281.1, LINC02210, PCDHB16, GARRE1, ZNF483, ZNF250, ZNF738, FAM161A, DRC3, ZBTB20, ZNF451, PCDHB13, CEP57, RBAK, ZNF154, ZNF826P, JHY, ZFP30, PDCD4, FBN3, PEX11A,
C1orf141, TUBE1, ZNF568, ZNF253, ZNF529, FAM227A, FAHD2B, PDS5B, CTD-2547L16.3, FBXO36, ZNF286A, CACNA2D2, ZNF329, GPR137C, GPAA1P2, EPB41L5, DLGAP1, FRG2C, RNF180, ARSK, QSOX2, PLCE1, BACH2, SMIM14, PEX3,
TMEM67, PTPN4, ZNF345, ZNF419, ZFP14, NALCN, MGP, CNTN5, AP006285.1, AP006285.2, ZNF91, FGFR2, FUT9, CLCC1, AL022397.1, ZNF677, FBXO21, TLCD2, TTBK1, ASB11, AOC4P, ETNK2, ZNF429, CCDC90B, STARD9,
PCDHA10, CDC7, RO60, OR13I1P, TTC16, PCDHA9, CEP126, TRPV3, TCTN2, RP11-118H4.1, RBFOX3, AMER2, CROCCP3, OR1AB1P, EBF1, FLRT1, PPIL6, AL365202.1, ANKRD34C, THOC2, TMEM179, ZNF486, ARGFXP1, AC073072.1, CPSF6,
ZNF544, DBT, TAS2R30, CEP44, ZNF501, E2F5, ZNF470, FRG1EP, TUT4, RP11-242D8.2, SV2C, CIPC, C3orf70, MIGA1, DMD, BIVM, DNAH7, PRKAR1A, MAP3K9, ZNF320, S100PBP, CHRNB4, ENPP6, MBD5, CHST9,
MKRN9P, SLC37A3, GARNL3, LAMB4, PACRG, RAD17, C5orf63, ZNF254, LYSMD1, WDR17, CNTNAP3B, GNPDA2, C12orf76, ARB2A, RSPRY1, ANKRD46, CCP110, TMEM98, CDH8, HUNK, SLC26A7, ANKRD7, MGAT5B, PON3, NYAP2,
RIC3, ZNF623, DHODH, DISP2, AP000687.1, AK9, GNGT1, NPHP1, NHLRC2, TMC7, ZNF772, SANBR, ZNF229, MTND1P10, RPUSD2, SLC34A2, SLC17A8, CSTF2T, PRELID2, BBS10, HIF3A, ZNF594, C6orf141, TUNAR, IFT22,
TNFRSF19, RIMKLA, TLCD5, TMEM169, EFCAB7, GSDMC, SEZ6, PPIL3, GLRA2, IGDCC3, SCRN3, SYT5, CSTPP1, PCSK2, TRAF5, ZNF627, XKR4, CEP68, ARHGDIG, AC025335.1, ARPP21, SLC44A2, ZNF181, RGR, FAM227B,
PPP1R26P1, GPALPP1, PABPC4L, SYCP3, CBFA2T2, CTC-539A10.7, JRKL, NANOS1, DDHD1, TMEM106B, KAT14, ZNF714, RP1-283E3.4, ZNF510, POLR2M, ZNF260, ZNF827, CNPY1, PRDM5, ATF2, LRRD1, GAREM2, MORN1, TRDN, SULT1C4,
TCP11L2, TAF9B, AP3M2, CWF19L2, ATL1, CSNK1G3, LRRC37BP1, ZNF540, HACE1, FAM229B, TOX, ZNF558, RPL17P22, CFAP418, ZNF214, RP11-1094M14.8, INSL4, C1QTNF6, NAPG, INSYN1, GLIPR1L1, SARAF, HTR1D, CLDN16, ZNF347,
GDA, TNRC6B, DMKN, ZNF605, TRIM13, PLA2G12A, RP11-722G7.1, RP11-371A22.1, SMN2, IFT81, AP3B2, BCL11A, PTGR2, SEC14L4, SLC7A14, RP11-401E5.2, RAB3IP, GRAMD1C, MRTFB, TNS4, ABLIM1, SIM2, BFSP2, RPS6KL1, CTD-2206N4.4,
ZFPM2, RUNDC1, BCKDHB, CNTNAP3, ZNF385D, SPIN1, KLHL27, C17orf75, ATP8A1, FAM110C, RP11-23J9.6, ARMCX2, RP11-142C4.5, RP4-800G7.2, REDIC1, GRPEL2, WDR73, INTS7, ZNF292, ARHGEF9, KBTBD6, AKNAD1, LARGE1, BTNL9, PLA2G10
